# Vitreoretinal degeneration

Organism: Homo sapiens
Source: Enrichr library Rare Diseases AutoRIF ARCHS4 Predictions
Set type: genes associated with a disease
Resource: https://amp.pharm.mssm.edu/geneshot/

Genes (200):
C2, LAMB2, SERPINA5, TMEM176A, C1RL, MTARC2, C1orf115, ITIH3, SERPINA4, C3, H6PD, ACOX2, SERPINA1, PLXND1, ASGR2, GASK1B, SLC28A1, AADAC, SLC39A5, MTTP, NAGLU, HAO1, SLC38A3, SERPING1, HPR,
ANPEP, CD81, RP11-903H12.5, APOA5, NID1, LAMP1, SLC5A9, FGG, TGOLN2, ANO6, GJB1, SERPINA3, PCK1, ABCG8, KIF1C, LAMB1, C1S, TNS2, TJP2, SNX33, ACADVL, TNS1, ALDH2, MYO1C, TPCN1,
CFH, A1CF, F11, MST1, C8B, ADH1B, F9, SLCO2B1, POR, PTPRM, C8A, GLUD1, MAT1A, FGA, CES2, SLC38A10, ATRN, TMBIM1, PAH, PLG, ITIH4, SLC39A14, PC, UGT2B7, HNMT,
SLC2A2, MLXIPL, VTN, CFB, FURIN, SDF4, TMEM37, KHK, SPSB1, NR1H4, PRODH2, CREB3L3, OTC, GNA11, OAF, GLYCTK, PROS1, IL13RA1, HPN, CD151, HPX, F5, CPB2, HDLBP, TSPAN9,
LAMC1, CFI, ENTPD5, ORM1, GPT, CDC42BPB, GAA, CYP2C9, C5, CYP4F12, SH3PXD2A, LRP1, ACO1, SURF4, C4B, ACSM5, ADH6, SERPINF2, SELENOP, MGAT4B, A2M, PCK2, ARHGAP31, APOC4-APOC2, AOX1,
MAOA, AMBP, ARHGEF10L, ANGPTL3, FNDC3B, FZD4, RRBP1, GNS, FABP1, NUCB1, RETSAT, G6PC1, SERPIND1, SEC16B, F7, CTNND1, HPD, MBL2, FTCD, ALDH4A1, C4A, FGB, C4BPA, ITIH2, TNS3,
FGL1, PXDC1, ITGB5, AFM, MGAT1, GSN, C6, APOH, CYP4F2, LRRC32, ENG, SERPINF1, TGFBR2, ALB, MAOB, NDST1, PLOD1, TMEM127, HNF4A, BOK, SORBS3, NFE2L1, INF2, EPAS1, PLXNB2,
SLC39A7, F2, APOC1, TMT1A, SLC12A4, EPHX1, P4HB, HGD, SLC22A1, PROC, C1R, ITIH1, C4B_2, FMO5, APOC3, FCGRT, LRP5, PDGFRB, UGT2B10, ORM2, NR1I2, CYP27A1, AGT, SEMA4G, CYP2C18
